Organism: Homo sapiens
Source: Enrichr library Jensen COMPARTMENTS
Set type: proteins located in a subcellular compartment
Resource: http://compartments.jensenlab.org/

Genes (30):
18S, 28S, BBS2, CACNA1F, CALM1, CALM2, CALM3, CCR8, CS, DNASE2, ELL, EXO5, GFER, NEXN, NOTCH1, RAB7A, SFI1, SFR1, SHH, SLC25A16, ST8SIA2, STOM, STX2, TBX3, TIAL1,
TP63, VAMP7, VAPA, WWC2, YKT6

Set: Oral apparatus
